GOMF_ACETYLCHOLINE_RECEPTOR_ACTIVITY
Mus musculus, MSigDB 2026.2.Mm, GO molecular function

acetylcholine receptor activity

Exact source: GO:0015464

Members (18):
Anxa9, Chrm1, Chrm2, Chrm3, Chrm4, Chrm5, Chrna1, Chrna2, Chrna3, Chrna4, Chrna5, Chrna6, Chrna7, Chrnb1, Chrnb2, Chrnb3, Chrnb4, Chrne
